NONHSAG036141
Homo sapiens, miEAA, NPInter mature

microRNAs (3):
- hsa-miR-1298-5p
- hsa-miR-3666
- hsa-miR-19b-1-5p
